Disease: Lafora disease
Species: Xenopus laevis
Database: Alliance of Genome Resources disease annotations
Description: A progressive myoclonus epilepsy characterized by myoclonus and/or generalized seizures, visual hallucinations, and progressive neurological decline with onset between 8 and 18 years of age that has material basis in homozygous or compound heterozygous mutation in either NHLRC1 on chromosome 6p22.3 or EPM2A on chromosome 6q24.3.
Identifier: DOID:3534
Synonyms: epilepsy, progressive myoclonic 2; EPM2; Lafora's disease; Lafora body disease; Lafora body disorder; Lafora myoclonic epilepsy
Parent terms: is a autosomal recessive disease; is a progressive myoclonus epilepsy; is a Nervous System Heredodegenerative Disorders
Child terms with annotated genes: Lafora disease 2 (1); Lafora disease 1 (1)
Evidence codes: IEA electronic annotation

Associated genes (3):
- epm2a.L (epilepsy, progressive myoclonus type 2A, Lafora disease (laforin) L homeolog): implicated via orthology, IEA based on EPM2A (Hsa)
- gys1.L (glycogen synthase 1 L homeolog): implicated via orthology, IEA based on GYS1 (Hsa)
- gys1.S (glycogen synthase 1 S homeolog): implicated via orthology, IEA based on GYS1 (Hsa)

Further genes annotated to more specific terms (1):
- nhlrc1.L (NHL repeat containing E3 ubiquitin protein ligase 1 L homeolog)
